Organism: Homo sapiens
Source: Harmonizome dataset NURSA Protein-Protein Interactions
Set type: interacting protein
Association: protein-protein associations by co-occurrence of proteins in complexes recovered using IP-MS
Measurement: protein complex by immuno-precipitation followed by mass spectrometry

Genes (1):
VIRMA

Gene list: PDK3
pyruvate dehydrogenase kinase, isozyme 3. The pyruvate dehydrogenase (PDH) complex is a nuclear-encoded mitochondrial multienzyme complex that catalyzes the overall conversion of pyruvate to acetyl-CoA and CO(2). It provides the primary link between glycolysis and the tricarboxylic acid (TCA) cycle, and thus is one of the major enzymes responsible for the regulation of glucose metabolism. The enzymatic activity of PDH is regulated by a phosphorylation/dephosphorylation cycle, and phosphorylation results in inactivation of PDH. The protein encoded by this gene is one of the three pyruvate dehydrogenase kinases that inhibits the PDH complex by phosphorylation of the E1 alpha subunit. This gene is predominantly expressed in the heart and skeletal muscles. Alternatively spliced transcript variants encoding different isoforms have been found for this gene. [provided by RefSeq, Mar 2010] (NCBI Entrez Gene Database, 5165)
Link: http://www.ncbi.nlm.nih.gov/gene/5165
